GO term: mammary gland lobule development
Species: Bos taurus
Database: Gene Ontology annotations
Description: The progression of the mammary gland lobule over time, from its formation to the mature structure. A mammary gland lobule is a small rounded projection of the mammary gland.
Identifier: GO:0061377
Parent terms: is a animal gross anatomical part developmental process; part of mammary gland development
Child terms with annotated genes: mammary gland alveolus development (2)
Aspect: biological process
Evidence codes: IEA electronic annotation; ISS sequence or structural similarity

Genes annotated directly (1):
- FOXB1 (forkhead box B1): involved in, ISS; IEA

Further genes annotated to more specific terms (1):
ID2
